Organism: Homo sapiens
Source: Harmonizome dataset Phosphosite Textmining Biological Term Annotations
Set type: biological term
Association: protein-biological term associations by occurrence of biological term in abstracts of publications describing phosphosite on protein
Measurement: association by text-mining

Genes (336):
VASP, PDPK1, DNM2, LEPR, MSN, NOS3, RET, CTTN, CSF3R, TTK, PRL, PLAU, SGK1, BANP, PRKAA1, BMX, STAT4, SNCA, NTRK2, PLA2G4A, BCR, SLC6A3, ISYNA1, FADD, CFLAR,
EIF2B5, MAP2K4, PNPLA8, PXN, DUT, SLK, GLRA3, PRKAA2, RPS6KA1, CCND1, PAG1, FYN, APP, LGALS3, TP53, BCAR1, MAF1, NCOR1, CSF1R, NF2, PTPN7, MCTS1, EEF2, CCDC6, ITPR1,
KRT18, PRKCB, KCNK3, FLT1, MDM2, ALK, ATM, NEK6, PINK1, JUN, SCN10A, DNPH1, RELA, CCDC88A, EIF4E, PRKDC, STAT6, MVP, ID1, NBN, STAT1, FBXL2, GABRG2, RAF1, MAP3K11,
PEAK1, PTK2, PPP2CA, NR1I2, XBP1, FGFR1, NOS1, TP63, MKNK1, GABRB3, CDC25C, DEPTOR, EIF2AK3, ERN1, ERBB3, APTX, GSTP1, STMN1, AQP5, HSPB1, CHEK1, GLUL, PRKCQ, MAP3K5, HDAC5,
MTOR, ESR1, PDHA1, CDK1, PPP1CA, BCL2L1, SMAD2, GPHN, MAPT, H3C1, NDRG1, SNAPIN, RYR1, STK11, NFKBIA, SLC3A2, SPTLC1, TACC3, PRKD1, GATA1, RUNX2, ADRB2, CDK2, SREBF1, SUDS3,
PLCG1, LRRK2, SLC12A5, DAG1, EPHA3, CDK5, AGTR1, RPA2, LAT, KLF5, PDE4D, BCL10, BRCA1, PPARG, EIF2S1, SLC12A3, POLH, ATP5PD, CYP3A4, PRKACA, RPS6, FOSL1, NTRK1, FOXO3, CIB1,
IRS1, CSF2RB, MAPK8, PTPN22, YY1, IKBKB, MPZL1, SMARCAL1, PTK2B, AR, SYN1, TCP1, LYN, TOP1, CRYAB, BCL2, MAPK14, GJA1, DCK, SYK, ZAP70, MAP2K1, CDCP1, PGR, IGF1R,
PDE4C, NOS2, CREB1, HSPB6, CUX1, BIRC5, PTTG1IP, C1QBP, LCP2, AURKA, ATXN1, JAK3, ATF4, ARFIP2, INSR, DOCK1, TNK2, TH, SLC9A3, TRIM28, BAK1, ABL1, EGFR, POLR2A, RPS6KB1,
CELF1, TWIST1, GRIA1, VIM, TP73, GCM1, CDKN1A, PTPRA, AQP4, CARD11, RAD52, PDE4B, CASP7, ACACA, ELK1, FOXO4, GSK3A, SSTR2, RXRA, NME1, RYR2, IL6ST, H2AX, CHUK, XIAP,
KDR, PAK1, PML, TARDBP, GATA4, CD28, PHB2, AURKB, ERBB2, STAT5B, BCL2L12, BCL2L11, FOXO1, EPOR, CAMK2B, GYS1, PAK2, CEBPA, IFNAR1, PTEN, SHC1, ORC2, NPM1, STAT5A, MAPK3,
GLI1, CALY, CERT1, CTNNB1, NFE2L1, ADAM17, STAT3, BAD, SLC40A1, SDC4, TEK, GSK3B, MET, CDH5, FLT3, CAV1, AKT1, ABCG2, BRAF, ARHGDIA, PRKN, MAPK9, RARA, SRC, LCK,
COPS6, PFN1, RGS18, NR3C1, NCOA6, DLG4, EP300, PRKCD, RPL13A, AXIN1, IRAK1, DISC1, EIF4EBP1, YAP1, GRB7, GORASP2, CAMKK2, MAPK1, RB1, CARD9, CCKBR, RRM2, PRKCZ, WWOX, MYC,
HTT, RORA, SSTR5, CACNA1H, AATF, PDE10A, CXCR4, IRF4, SCN5A, OCLN, CDCA8, PAK4, EZR, MAPK7, WEE1, CRTC2, JAK1, CTNND1, YBX1, FOS, TSC2, PPP1R1B, DDX5, LRP6, HAVCR2,
FOSB, TRPC6, NCOA3, NPHS1, CYSLTR1, CHEK2, ZNF148, KAT7, GUK1, CAMK2A, CDKN1C

Gene list: therapeutic
